# substance P catabolic process (GO:0010814)

Organism: Homo sapiens
Source: miEAA, GO Annotations indirect mature

microRNAs (86):
- hsa-miR-1-3p
- hsa-miR-1197
- hsa-miR-122-5p
- hsa-miR-124-3p
- hsa-miR-1277-5p
- hsa-miR-1296-3p
- hsa-miR-143-5p
- hsa-miR-149-3p
- hsa-miR-1827
- hsa-miR-1910-3p
- hsa-miR-194-3p
- hsa-miR-198
- hsa-miR-2110
- hsa-miR-214-5p
- hsa-miR-215-3p
- hsa-miR-2355-5p
- hsa-miR-2467-3p
- hsa-miR-26b-5p
- hsa-miR-3135b
- hsa-miR-3153
- hsa-miR-3197
- hsa-miR-335-5p
- hsa-miR-3612
- hsa-miR-3652
- hsa-miR-3657
- hsa-miR-3679-3p
- hsa-miR-4270
- hsa-miR-4271
- hsa-miR-4422
- hsa-miR-4430
- hsa-miR-4441
- hsa-miR-4481
- hsa-miR-4505
- hsa-miR-4510
- hsa-miR-4635
- hsa-miR-4649-3p
- hsa-miR-4669
- hsa-miR-4687-3p
- hsa-miR-4723-5p
- hsa-miR-4725-3p
- hsa-miR-4728-5p
- hsa-miR-4745-5p
- hsa-miR-4787-5p
- hsa-miR-484
- hsa-miR-488-3p
- hsa-miR-491-5p
- hsa-miR-500b-3p
- hsa-miR-504-3p
- hsa-miR-5094
- hsa-miR-513a-5p
- hsa-miR-551b-5p
- hsa-miR-5693
- hsa-miR-5698
- hsa-miR-5787
- hsa-miR-6077
- hsa-miR-6127
- hsa-miR-6129
- hsa-miR-6130
- hsa-miR-6133
- hsa-miR-6499-3p
- hsa-miR-650
- hsa-miR-6511a-5p
- hsa-miR-6514-3p
- hsa-miR-6722-5p
- hsa-miR-6733-5p
- hsa-miR-6739-5p
- hsa-miR-6747-3p
- hsa-miR-6754-5p
- hsa-miR-6765-5p
- hsa-miR-6773-3p
- hsa-miR-6780b-5p
- hsa-miR-6785-5p
- hsa-miR-6793-3p
- hsa-miR-6811-3p
- hsa-miR-6825-5p
- hsa-miR-6842-3p
- hsa-miR-6849-3p
- hsa-miR-6870-5p
- hsa-miR-6873-5p
- hsa-miR-6879-3p
- hsa-miR-6883-5p
- hsa-miR-7111-5p
- hsa-miR-7114-5p
- hsa-miR-7153-3p
- hsa-miR-7974
- hsa-miR-889-5p
